Organism: Homo sapiens
Source: Human Phenotype Ontology gene annotations

Genes with this phenotype in their diseases (3):
- AIP (AHR interacting HSP90 co-chaperone): Prolactinoma (ORPHA:2965, occasional)
- CDH23 (cadherin related 23): TSH-secreting pituitary adenoma (ORPHA:91347, occasional); Prolactinoma (ORPHA:2965, occasional)
- MEN1 (menin 1): Prolactinoma (ORPHA:2965, occasional)

Phenotype: Internal ophthalmoplegia
Paralysis of the iris and ciliary apparatus.
Identifier: HP:0007942
Parent terms: is a Ophthalmoplegia
